Organism: Sus scrofa
Source: Gene Ontology annotations
Aspect: biological process
Evidence codes: IEA electronic annotation; ISS sequence or structural similarity

Genes annotated directly (4):
- BMP4 (bone morphogenetic protein 4): involved in, IEA
- FOXN1 (forkhead box N1): involved in, IEA
- GDF2 (growth differentiation factor 2): involved in, IEA
- SOX9 (SRY-box transcription factor 9): involved in, ISS

Further genes annotated to more specific terms (35):
- ALOX15B (arachidonate 15-lipoxygenase type B)
- ATOH8 (atonal bHLH transcription factor 8)
- BMP2 (bone morphogenetic protein 2)
- BMP6 (bone morphogenetic protein 6)
- CD24
- CTNNB1 (catenin beta 1)
- DSG1 (desmoglein 1)
- DSP (desmoplakin)
- ETV4 (ETS variant transcription factor 4)
- FOXC1 (forkhead box C1)
- FOXJ1 (forkhead box J1)
- GDNF (glial cell derived neurotrophic factor)
- KDF1 (keratinocyte differentiation factor 1)
- LHX1 (LIM homeobox 1)
- LIF (LIF interleukin 6 family cytokine)
- MACROH2A2 (macroH2A.2 histone)
- MED1 (mediator complex subunit 1)
- MESP1 (mesoderm posterior bHLH transcription factor 1)
- METTL1 (methyltransferase 1, tRNA methylguanosine)
- NCOA3 (nuclear receptor coactivator 3)
- NUMA1 (nuclear mitotic apparatus protein 1)
- PKP1 (plakophilin 1)
- PRKCH (protein kinase C eta)
- PROM1 (prominin 1)
- RFX3 (regulatory factor X3)
- SERPINE1 (serpin family E member 1)
- SFRP4 (secreted frizzled related protein 4)
- SULT2B1 (sulfotransferase family 2B member 1)
- TMEM100 (transmembrane protein 100)
- TP73 (tumor protein p73)
- TRIM16 (tripartite motif containing 16)
- VDR (vitamin D receptor)
- WFDC2 (WAP four-disulfide core domain 2)
- ZBED2 (zinc finger BED-type containing 2)
- ZDHHC18 (zinc finger DHHC-type palmitoyltransferase 18)

GO term: positive regulation of epithelial cell differentiation
Any process that activates or increases the frequency, rate or extent of epithelial cell differentiation.
Identifier: GO:0030858
Synonyms: up regulation of epithelial cell differentiation; up-regulation of epithelial cell differentiation; upregulation of epithelial cell differentiation
Parent terms: is a regulation of epithelial cell differentiation; is a positive regulation of cell differentiation
Regulates: positively regulates epithelial cell differentiation
Child terms with annotated genes: positive regulation of endothelial cell differentiation (4); positive regulation of epidermal cell differentiation (19); positive regulation of hepatocyte differentiation (1); positive regulation of mesenchymal to epithelial transition involved in metanephros morphogenesis (2); positive regulation of lung ciliated cell differentiation (3); positive regulation of neuroepithelial cell differentiation (3); positive regulation of type B pancreatic cell development (1); positive regulation of nephron tubule epithelial cell differentiation (3)
